GOMF_ATP_DEPENDENT_CHROMATIN_REMODELER_ACTIVITY
Mus musculus, MSigDB 2026.2.Mm, GO molecular function

ATP-dependent chromatin remodeler activity

Exact source: GO:0140658

Members (37):
- Arid1a (AT-rich interaction domain 1A)
- Arid2 (AT-rich interaction domain 2)
- Atrx (ATRX, chromatin remodeler)
- Cecr2 (CECR2, histone acetyl-lysine reader)
- Chd1 (chromodomain helicase DNA binding protein 1)
- Chd1l (chromodomain helicase DNA binding protein 1-like)
- Chd2 (chromodomain helicase DNA binding protein 2)
- Chd3 (chromodomain helicase DNA binding protein 3)
- Chd4 (chromodomain helicase DNA binding protein 4)
- Chd5 (chromodomain helicase DNA binding protein 5)
- Chd6 (chromodomain helicase DNA binding protein 6)
- Chd7 (chromodomain helicase DNA binding protein 7)
- Chd8 (chromodomain helicase DNA binding protein 8)
- Chrna4 (cholinergic receptor, nicotinic, alpha polypeptide 4)
- Daxx (Fas death domain-associated protein)
- Ercc6 (excision repair cross-complementing rodent repair deficiency, complementation group 6)
- Hells (helicase, lymphoid specific)
- Hltf (helicase-like transcription factor)
- Ino80 (INO80 complex subunit)
- Morc2a (microrchidia 2A)
- Morc2b (microrchidia 2B)
- Myd88 (myeloid differentiation primary response gene 88)
- Rad54l2 (RAD54 like 2 (S. cerevisiae))
- Rsf1 (remodeling and spacing factor 1)
- Smarca1 (SNF2 related chromatin remodeling ATPase 1)
- Smarca2 (SWI/SNF related BAF chromatin remodeling complex subunit ATPase 2)
- Smarca4 (SWI/SNF related, matrix associated, actin dependent regulator of chromatin, subfamily a, member 4)
- Smarca5 (SNF2 related chromatin remodeling ATPase 5)
- Smarcad1 (SNF2 related chromatin remodeling ATPase with DExD box 1)
- Smarcb1 (SWI/SNF related BAF chromatin remodeling complex subunit B1)
- Smarcc1 (SWI/SNF related BAF chromatin remodeling complex subunit C1)
- Smarcc2 (SWI/SNF related BAF chromatin remodeling complex subunit C2)
- Smarcd1 (SWI/SNF related BAF chromatin remodeling complex subunit D1)
- Smarcd2 (SWI/SNF related BAF chromatin remodeling complex subunit D2)
- Smarcd3 (SWI/SNF related BAF chromatin remodeling complex subunit D3)
- Smarce1 (SWI/SNF related BAF chromatin remodeling complex subunit E1)
- Srcap (Snf2-related CREBBP activator protein)
